Organism: Homo sapiens
Source: Rat Genome Database disease ontology annotations
Evidence codes: EXP inferred from experiment; IAGP association of genotype and phenotype; ISS sequence or structural similarity

Genes annotated directly (5):
- BRCA2 (BRCA2 DNA repair associated): IAGP from ClinVar PMID:24389050
- DNA2 (DNA replication helicase/nuclease 2): IAGP PMID:24389050
- GH1 (growth hormone 1): EXP from CTD; IAGP from ClinVar; IAGP from OMIM; 3 more
- GHRH (growth hormone releasing hormone): ISS from MouseDO
- GHRHR (growth hormone releasing hormone receptor): IAGP from ClinVar; IAGP from ClinVar PMID:19567534

Disease: isolated growth hormone deficiency type IA
An isolated growth hormone deficiency characterized by autosomal recessive inheritance of severe dwarfism with onset by 6 months of age and variable development of antibodies to growth hormone following exogenous supplementation that has material basis in null mutations in the GH1 gene on chromosome 17q23.3.
Identifier: DOID:0060873
Synonyms: ATELEIOTIC DWARFISM; IGHD1A; IGHD IA; ILLIG-type growth hormone deficiency; isolated growth hormone deficiency, autosomal recessive; Isolated growth hormone deficiency, type 1b
Parent terms: is a isolated growth hormone deficiency
